Organism: Mus musculus
Source: MSigDB 2026.2.Mm, GO biological process

Members (9):
Alad, Alas1, Atf1, Bnip3, Casp3, Casp9, D2hgdh, Serpinf1, Tigar

Gene list: GOBP_RESPONSE_TO_COBALT_ION
response to cobalt ion
Exact source: GO:0032025
